muramyl dipeptide kinase activity
Canis lupus familiaris, Gene Ontology annotations

Catalysis of the reaction: ATP + muramyl dipeptide = ADP + H+ + 6-O-phospho-muramyl dipeptide.

Identifier: GO:0160047
Parent terms: is a kinase activity
Aspect: molecular function
Evidence codes: IEA electronic annotation

Genes annotated directly (1):
- NAGK (N-acetylglucosamine kinase): enables, IEA
